# ribose phosphate diphosphokinase activity

Organism: Drosophila melanogaster
Source: Gene Ontology annotations
Aspect: molecular function
Evidence codes: IBA biological aspect of ancestor; IEA electronic annotation; ISS sequence or structural similarity

Catalysis of the reaction: D-ribose 5-phosphate + ATP = 5-phospho-alpha-D-ribose 1-diphosphate + AMP + 2 H+.

Genes annotated directly (1):
- Prps (Phosphoribosyl pyrophosphate synthetase): enables, IEA; ISS; IBA

Identifier: GO:0004749
Synonyms: ribose-phosphate pyrophosphokinase activity
Parent terms: is a diphosphotransferase activity
